mmu-miR-125a-5p
Mus musculus, RegNetwork

Targets (740):
Pclo Epb41 Tmem72 Abcc4 Atg4d Myt1 Memo1 Slitrk6 Rbm24 Rhobtb2 Zswim6 Taf5l Mapk14 Cd34 Sstr3 Slc25a15 Masp1 Anpep Mphosph6 Arap3 Cdr2l Tut7 Mlf2 Taf9b Usp47
Mgat1 Cdh5 Kdm4b Psmg3 Plekha8 Antxr2 Abtb1 Smg1 Traf6 Braf Adgrb1 Dnajc14 Tmem116 Kctd21 Txnrd1 Wiz Ganab Rab6b Slc25a35 Pkp4 Stard7 Dvl1 Mmp11 Rhot2 Slc30a3
Rab3d Fam78b Creb1 Dpy19l1 Foxq1 Spns3 Prdm2 Pafah1b1 Pcsk6 Cgn Taz Rfx5 Rps12 Irf1 Slc33a2 Arid3a Ipmk Rybp Abhd3 Grk1 Stk10 Fkbp15 Stim1 Tmem132e Il7r
Orc2 Cecr2 Mamdc2 Parp14 Hapln1 Lfng Coro2a Il6ra Uba7 Ikzf4 Mgme1 Fut1 Ttc7 Slc27a4 Cpsf6 Slc68a1 Trp53inp1 Rbm20 Pcgf6 Gcnt1 Ercc6 Sirt7 Lbh Ets1 Apc
Zfp687 Impa2 Hs3st3a1 Rbm38 Rhebl1 Gpc1 Ece1 Mapre2 Paqr7 Phf20 Rfxank Iffo1 Barhl1 Emid1 Mlec Tgoln1 Ncan Mdga1 Rassf3 Ikbkg Hmgb2 Vps37c Uqcrfs1 Sez6 Lpp
Ccnjl Sema4d Zfhx2 Igll1 Ankrd13b Dusp6 Cops7b Mid1 Tssk4 Bmf Abcc5 Necab3 Vps37b Scn4a Peli2 Nhsl3 Ints15 Bfar Tmem229b Lif Zfp148 Tdg Scn10a Rac3 Pde7a
Ebpl Zbtb9 Fchsd1 Slc2a6 Wdr1 Madd Prtg Atxn1l Dgkg Pi4k2b Miip Brpf1 Atp11a Lypla2 Ddx42 Clasp2 Ier3ip1 Bcat2 Ist1 Plcb3 Ccdc157 Greb1l P4ha2 Mapk12 Shtn1
Dpf2 Plekhm3 Blzf1 Tspan12 Tet2 Myo9a Flot2 Parp6 Hoxc6 Loxl1 Phactr3 Slc25a53 Vdr Tmtc2 9130221H12Rik Eif4ebp1 Abhd6 Knop1 Dagla Mfhas1 Usp37 Tmem198 Yod1 Vwc2 Rps6ka1
Rapgefl1 Med15 Eva1a Myo6 B3gnt8 Cpeb3 Wipf2 Arid3b Scnn1a Slc46a3 Hycc2 Tbc1d4 Npl Ube2l3 Sash1 Ninl Tbx4 Adam9 Cdc42se1 Rabep2 Lin28a Map3k11 Ndufv3 Rhov Ppp5c
Ajuba Mgat4a Hddc3 Bag4 Atp5mc2 Dcp1a Esrrg Ptpn1 Bcas1 Ppp2r5c Exosc4 Syde1 Zer1 Hdc Ophn1 Scn2b Lin28b Hmgb3 Nemp1 Ankrd44 Phox2b Lrrc36 Thtpa Shisa6 Kmt5c
Ripor2 Stc1 Ralgps2 Nrm Tom1 Asb13 Syn2 Rab38 Foxs1 Hivep2 Gopc Zfp518a Ubr7 Atp10d Eaf1 Grina Slc38a9 Adgrl3 BC037034 Fam234a Dynlt3 Lrfn2 Zbtb34 Lifr Tnfsf4
Fam53c Papola Dus1l Ulk3 Ncor2 St6gal1 Sgpl1 Esrra Retreg3 Clasp1 Phf7 Map2k7 Nup210 Oaz2 Tspan15 Galnt7 Tmem161b 6030458C11Rik Gdnf Gga2 Golga5 Wnk1 Rnf43 Nbeal2 Tada3
Mideas Kcna1 Smurf1 Etv6 Stat3 Fndc3b Speg Map3k10 Bak1 Stard13 Cdx2 Trim11 Stoml1 Crtam Il15ra Kcnh3 C77370 Pde1b Dnajb5 Foxk1 Phf23 Sertad3 Cdh22 Gpc6 Mrps10
Slc16a6 Shisal1 Sptb Abl2 Fam20b Cd300lf Rbm7 Cdc37l1 Gprc5c Celf1 Kpna6 Neo1 Osbpl9 Elavl1 Rffl St8sia4 Acer2 Ewsr1 Fbxo45 Kcnc4 Atl2 Tmem25 Srebf2 Casp2 Zswim4
Tmem201 Ak4 Dctn1 Tnfaip3 Bsn Bhmt2 Brpf3 Ccbe1 Eras Kbtbd13 Zfp827 Ino80d Znrf3 Scn4b Podxl BC003266 Celsr2 Cbx7 Irf4 Tmprss13 Efcab14 Ovol1 Zc3h11a Klhl24 Krt28
Sema4c Csde1 Mrps25 Gbf1 Retreg2 Mobp Syvn1 Peak1 Inpp5k Nrbp2 Hoxb3 Fmn1 Smarcd2 Gls Trps1 Zfp451 Grsf1 Tor2a Atxn3 Elac2 Fuz Rad54l2 Eloa Tanc2 Khnyn
Mark2 Rnf40 Cyb561d1 Tjap1 Cyp24a1 Pcif1 Neu1 Slc7a1 Poc1b Tmed9 Cgref1 Astn2 Cpne2 Slc7a6 Mcl1 Klk4 Tmem168 Kif1b Pan2 Ikzf3 Suv39h1 Hic2 Ppme1 Fap Tle3
Tbc1d1 Mtf1 Lmod1 Il16 Scarb1 Usf1 Cenpf Zfp385a Niban2 Baz2a St6galnac6 Hes2 Ghsr Prrc1 Galnt12 Adcy9 Nfib Suco Plk3 Gsn Nt5dc1 Sh3tc2 Satb2 Dicer1 Cer1
Yes1 Chrna4 Homez Fbxl19 Tef 2610528J11Rik Ptpn18 Msrb3 Bap1 Sebox E2f2 Zbtb7a Hck Unc5c Zfyve27 Trib2 Pipox Wars1 Znrf1 Grhl1 Tmem120b Tril Sanbr Borcs6 Pbx1
Diras1 Mbnl3 Zfp281 Dennd4c Phc2 Msl1 Cnot1 AU019823 Arhgef1 Slc67a2 Chtf8 Rbak Gcnt2 Gjc1 Cd3g Samd10 Zfp691 Klc4 Ankrd33b Parp16 Adam11 Camsap3 Mfn1 Nckap5l Cdc42bpg
Usp12 Zdhhc5 Synj2 Slc17a7 Pcsk7 Clic4 Smarcd1 Dtx4 Itga8 Ip6k1 a Rc3h2 Qtgal Dram2 Tead4 Dhx33 Atg101 Lactb Setd1a Rusc2 Accsl Elovl6 Ube2r2 Sema4f Ube2g1
Spaca9 Triap1 Srrm3 Robo3 Ccdc83 Etv3 Lrp4 Limd2 Galnt14 Lnpep Rreb1 B3galnt2 Eif5a2 Ret Trdn Numa1 Gbp7 Strada Entpd4 Zfp523 Lratd2 Dock3 Smcr8 Sort1 Cntnap1
Epha4 Cyth1 Hdac3 Slc4a10 Prdm1 Jmjd6 Atp1b4 Kcnc3 Mepce Mknk2 Adcy6 Rhoq Zfp62 Usp2 Ggt7 Rspry1 Eif1ad Cops8 Nr6a1 Entpd3 Sbno1 Gxylt1 Srf Klc2 Slco2a1
Trp53rkb Ppp1r16a Szrd1 Trappc6b Cln6 Elovl1 Bclaf3 Dcaf10 Slc4a4 M6pr Csrp1 Myo18a Sun1 Ccdc169 Ebf4 Arrdc2 Ube2j1 Fryl Itga9 Rasl10b Man1b1 Kcnc2 Celf3 Zbtb14 A330008L17Rik
Nfkbib Zfp704 Phyhip Usp38 Arid4b Rnf144a Pip4k2b Zdhhc9 Scube1 Hmbox1 Atoh8 Luzp1 Arrb1 Nptx1 Sox11 Sec14l2 Galnt5 Atp13a3 Ptk7 Slc24a3 Nefm Esyt1 Asic1 Snx27 Pcdh12
Itga7 Treml1 Nin Kcns3 Dlgap1 Kcnip3 Plb1 Hnrnpul2 Slc6a17 Ccnj Sema4b Ubn1 Daam1 Nedd9 Dtna Rab8b Dapp1 Igf2 Ppp1ca Rnf44 Psmb7 Rab3c Plekha1 Creld1 Ppp4r3a
Sim1 Ncam1 Casc3 Asph Fam78a Grin2b Mtfp1 Ubtd1 Pum1 Mtus1 Qrich1 Sorcs2 Ogg1 Slc29a3 Kcnq4 Mccc1os Tlk2 Ngfr Ypel2 Cnnm1 Slc39a7 Fam131b Zdhhc7 Bcl2l13 Rabl6
Akap17b Apmap Dazap2 Fbxo42 Alpk3 Zfyve1 Setd7 Dnal4 Kcnh1 Ppp1r37 Scara5 Grb10 Tlcd5 Vsir Plagl2 Jade2 Lclat1 Cdk16 Sh3bp5l Nipal4 Sult4a1 Zswim5 Snx18 Sel1l Trim46
Dusp7 Crb2 Rangrf Csnk2a1 Arel1 Slc35a4 Hspb7 Siral2 Gtpbp2 Slc24a2 Vtcn1 Plod3 Ggh Edem1 Ppat Plagl1 Fbxw4 Tsen54 Miga1 E2f3 Usp45 Eif4ebp3 Alg6 Ankrd50 Susd6
Enpep Tmem151a Cdk19 Casz1 Zbtb37 Uvrag Treml6 Trim71 Slc39a9 Tent5c Mtmr3 Frmd5 Cep85 Hif1an Arhgef10l
